# cytoplasmic vesicle

Organism: Drosophila melanogaster
Source: Gene Ontology annotations
Aspect: cellular component
Further genes annotated only to more specific terms: 467
Evidence codes: EXP inferred from experiment; IBA biological aspect of ancestor; IDA direct assay; IEA electronic annotation

A vesicle found in the cytoplasm of a cell.

Genes annotated directly (36):
- alphaSnap (alpha Soluble NSF attachment protein): located in, IDA PMID:17151602; IEA
- CG32069 (uncharacterized protein): located in, IDA PMID:40991444
- Chc (Clathrin heavy chain): located in, IDA PMID:19577664
- Crag (Calmodulin-binding protein related to a Rab3 GDP/GTP exchange protein): is active in, IBA | located in, IDA PMID:23226104
- Delta (delta): colocalizes with, IDA PMID:16137928 | located in, IDA PMID:17065551
- Desat1 (Desaturase 1): located in, IDA PMID:19587536
- egr (eiger): located in, EXP PMID:33824334; IEA
- Graf (GTPase regulator associated with FAK): located in, IDA PMID:28993397; IEA
- Hakai (hakai): located in, IDA PMID:19682089; IEA
- hh (hedgehog): located in, IDA PMID:12586063
- hiw (highwire): located in, IDA PMID:10839352
- Leash (leash): located in, IDA PMID:24114784
- mag (magro): located in, IDA PMID:22197324
- N (Notch): colocalizes with, IDA PMID:16137928
- ninaA (neither inactivation nor afterpotential A): located in, IDA PMID:1913822
- ninaE (neither inactivation nor afterpotential E): located in, IDA PMID:1913822
- PGRP-LC (Peptidoglycan recognition protein LC): located in, IDA PMID:25139117
- Pld (Phospholipase D): is active in, IBA | located in, IDA PMID:17156430
- Rab11 (Rab11): located in, IDA PMID:23226104; IDA PMID:40991444
- Rab2 (Rab2): located in, EXP PMID:33822845; IEA
- Rab30 (Rab30): located in, IDA PMID:19427848
- Rab6 (Rab6): located in, IDA PMID:21835342
- Rich (RIC1 homolog): located in, IDA PMID:21835342
- sau (sauron): located in, EXP PMID:24786584; IEA
- Sec15 (Secretory 15): located in, IDA PMID:15848801; IDA PMID:16137928
- Slc45-1 (Solute carrier family 45 member 1): located in, IDA PMID:21586609
- snsl (snustorr snarlik): located in, IDA PMID:29306642
- snu (snustorr): located in, IDA PMID:29306642
- spdo (sanpodo): colocalizes with, IDA PMID:16137928
- TM9SF2 (Transmembrane 9 superfamily protein member 2): located in, IDA PMID:25139117
- TM9SF4 (Transmembrane 9 superfamily protein member 4): located in, IDA PMID:25139117
- vsg (visgun): is active in, IBA | located in, IDA PMID:16924678
- w (white): located in, IDA PMID:18310115
- wkd (whacked): located in, EXP PMID:22407366; IEA
- wus (wurst): located in, IDA PMID:17558392
- yl (yolkless): located in, IDA PMID:15955846

Genes annotated directly: is active in, IBA (14):
- Flo2 (Flotillin 2)
- ZnT86D (Zinc transporter 86D)
- htt (huntingtin)
- Flo1 (Flotillin 1)
- milt (milton)
- RhoL (Rho-like)
- HPS4 (Hermansky-Pudlak Syndrome 4)
- CG7565 (uncharacterized protein)
- Rac2 (Rac2)
- CG2617 (uncharacterized protein)
- Mrgn1 (Mahogunin ring finger 1)
- SH3PX1 (SH3 and PX domain containing 1)
- Rac1 (Rac1)
- RhoBTB (Rho-related BTB domain containing)

Genes annotated directly: located in, IEA (13):
- CG13920 (uncharacterized protein)
- CG1695 (uncharacterized protein)
- fab1 (fab1 kinase)
- Ist1 (Ist1)
- nwk (nervous wreck)
- Rab14 (Rab14)
- Rab23 (Rab23)
- Rab26 (Rab26)
- Rab5 (Rab5)
- Stam (Signal transducing adaptor molecule)
- tbc (trabuco)
- TBC1d7 (TBC1 domain family member 7)
- Vps45 (Vacuolar protein sorting 45)

Identifier: GO:0031410
Parent terms: is a intracellular vesicle; part of cytoplasm
Child terms with annotated genes: GARP complex (5); endosome (323); Golgi-associated vesicle (37); transport vesicle (114); coated vesicle (83); endocytic vesicle (41); cytoplasmic vesicle membrane (232); chitosome (2); pigment granule (5); cytoplasmic vesicle lumen (1); secretory vesicle (102)
